Organism: Homo sapiens
Source: GeneSigDB
Tissue: Bladder
Study organism: Human
Platform: affy_U133A
Source paper: PMID 16103083, Table11

Genes (36):
- ALCAM (activated leukocyte cell adhesion molecule)
- ANXA1 (annexin A1)
- BCHE (butyrylcholinesterase)
- BSCL2 (BSCL2 lipid droplet biogenesis associated, seipin)
- COL5A2 (collagen type V alpha 2 chain)
- CYFIP2 (cytoplasmic FMR1 interacting protein 2)
- DUS2 (dihydrouridine synthase 2)
- DUSP6 (dual specificity phosphatase 6)
- EBI3 (Epstein-Barr virus induced 3)
- EDN1 (endothelin 1)
- GABBR2 (gamma-aminobutyric acid type B receptor subunit 2)
- H4C12 (H4 clustered histone 12)
- JUP (junction plakoglobin)
- KANK1 (KN motif and ankyrin repeat domains 1)
- KIAA0319L (KIAA0319 like)
- KRT8 (keratin 8)
- LPAR1 (lysophosphatidic acid receptor 1)
- LRRK1 (leucine rich repeat kinase 1)
- MARCKS (myristoylated alanine rich protein kinase C substrate)
- MATN2 (matrilin 2)
- MYL10 (myosin light chain 10)
- MYOC (myocilin)
- NMU (neuromedin U)
- OXLD1 (oxidoreductase like domain containing 1)
- PADI2 (peptidyl arginine deiminase 2)
- PADI3 (peptidyl arginine deiminase 3)
- PALLD (palladin, cytoskeletal associated protein)
- PLCD1 (phospholipase C delta 1)
- PLEK2 (pleckstrin 2)
- RGS2 (regulator of G protein signaling 2)
- RP11-267J23.4
- S1PR1 (sphingosine-1-phosphate receptor 1)
- SOD2 (superoxide dismutase 2)
- TGM2 (transglutaminase 2)
- TNFAIP6 (TNF alpha induced protein 6)
- VNN1 (vanin 1)

Signature: Bladder_Titus05_40genes
Table 1. Gene expression differences found with Affymetrix HG-U133A GeneChip array analysis of pcDNA- and RhoGDI2-transfected metastatic human bladder cancer cell lines
